OSM (Homo sapiens): relations recorded in MSigDB transcription factor motif sets

OSM has its expression controlled by CEBPD; ESRRA; GATA3; IRF1; IRF2; IRF7; MAX; MAZ; MYC; PPARA; SRF; STAT1; STAT2; STAT5A [PMID 8605875, 8665850, 10556323]; STAT5B [PMID 8605875, 8665850, 10556323]; TAL1; TCF3.